hindbrain morphogenesis
Gallus gallus, Gene Ontology annotations

The process in which the anatomical structure of the hindbrain is generated and organized. The hindbrain is the region consisting of the medulla, pons and cerebellum. Areas of the hindbrain control motor and autonomic functions.

Identifier: GO:0021575
Parent terms: is a anatomical structure morphogenesis; part of hindbrain development
Child terms with annotated genes: hindbrain structural organization (1); cerebellum morphogenesis (15)
Aspect: biological process
Evidence codes: IDA direct assay

Genes annotated directly (1):
- RARA (retinoic acid receptor alpha): involved in, IDA PMID:11493540

Further genes annotated to more specific terms (15):
OPHN1 FAIM2 PROX1 FOXP2 KIF14 CEND1 DLL1 WHRN HSPA5 LHX1 AGTPBP1 CBLN1 TRNP1 GRID2 ZNF365
